Organism: Homo sapiens
Source: GTRD 20.06
Method: at least one ChIP-seq meta-cluster of the factor in the promoter, -1000 to +100 bp from the transcription start site

Bound genes (127):
ELP3, GPATCH11, TMEM232, SCLT1, AMDHD1, H2AX, VCF1, TBC1D5, AF129408.1, HNRNPC, MELTF, INTS4, RRP15, ENSG00000246323, NDUFB3, BRD2, FAM13B, JUP, TRADD, SP4, AMZ2P1, C6orf120, SLC11A2, IST1, SRSF11,
PNPT1, WDR27, USP15, ENSG00000177337, MRPL1, UVSSA, ENSG00000246263, NCBP3, BTG2-DT, PCNA, ULBP3, TRA2B, PSMB9, ZMPSTE24, MRPL54, H2BC21, USP39, DENND2D, APBA3, NNT, CCDC38, MTCO3P12, NKIRAS2, RICTOR, GPATCH8,
C4orf33, HCFC1R1, CRELD1, FBXL8, NAPB, LINC-PINT, TMEM177, ARHGAP12, CA5BP1, MARCOL, RRM2B, TAMM41, MYCL, ERCC8, PHB2, ZSCAN21, ENSG00000224157, SLC26A11, APC, KATNB1, ST7-AS2, ENSG00000280734, DDX1, BANP, IKBKB,
TAFA2, ENSG00000248092, NDUFAF2, CMTR2, RBM4B, INTS13, BTG2, AL354707.1, HYCC2, TNRC6B, PIK3R1, NOLC1, VPS26C, SLC25A12, FAM222B, ENSG00000280247, MBOAT7, EMG1, H2AC20, RNU6-502P, ENSG00000259943, HLA-DMA, EIF2S2, CTSO, IKBKB-DT,
CFDP1, TSEN34, IQCH, WWP2, NSMAF, ID2-AS1, TRAF3IP2, YJU2, RPS15, AL139035.1, TBC1D12, QTRT1, HEATR5B, ATRAID, MTNAP1, AP001412.1, SNORA73B, C2orf68, PSMG1, CCNH, AP3B1, LRRC40, EEF2K, GBP1P1, RFX1,
EMG1-1, MYL12B

Factor: NR1D1 (nuclear receptor subfamily 1 group D member 1)
